# AKAP8L (A-kinase anchoring protein 8 like)

Organism: Homo sapiens
Source: ChEA3 tissue library, upper GI
Content: genes co-expressed with the factor in samples of this tissue

Co-expressed genes (300):
RP11-339B21.8 AURKAP1 DDX55P1 DRD1 CCDC39 HMGB1P3 FHAD1 AL356289.1 NHLRC4 RP11-1072C15.1 BLK CCDC191 SPEF2 ALMS1P1 CFAP299 PMS2P6 DNAI3 NACAP5 CCDC146 METRN CFAP45 CFAP263 ANKRD11 CFAP53 AC006978.6
AADACL2 KIAA2012 DCDC1 ERBB4 LINC00933 RP11-313P13.4 CCDC93 CFC1B CEP290 RP11-339B9.1 ZNF66 BEND2 SCAF4 VNN1 GDF5 SPAG16 CFAP92 XPC CLDN7 MEIG1 AC090094.1 VWA3B SPAG17 ATP2C2 PUS1
SRL SPATA2P1 RSPH4A SLC44A5 CFAP36 PPP6R2 MNS1 PATL1 CCDC157 WDR49 TTC16 BCAS4 TRMT9B ANKRD26 TYR CREG2 RIBC2 EP300 OVCH2 RP11-147L13.7 CCDC148 GLB1L3 OR4A14P LRRC59 ALG13
CHCHD6 MYO6 DNAJC3 SLC25A41 VPS53 ANKRD36 KDM4C DNAH11 CARS1 CSPP1 RP11-341D18.2 RPGR CRB3 RP11-371A22.1 EMD TSNAXIP1 EGR4 IGSF10 SUDS3 RP11-483G21.3 RP9P DNAI7 UPF2 PPTC7 CFAP184
RPL26P19 PTPN3 NBPF9 DNAAF11 TTC29 EIF2AK1 METTL25B FAM110C IK XPO5 BIK GTF2F1 CCDC181 BRD7 CFAP73 ARHGAP39 GTPBP3 WDR70 OAZ3 LSG1 CFAP57 ABHD3 MED12L DNAH12 KIF21A
FDXR CEP152 SRSF11 CAMSAP1 MAN1A2 TONSL PYCR2 DNAAF4 TSEN2 METTL13 DYNC2I1 PARD3B PDZD7 OTUD4 IGSF3 CDK5RAP1 METTL2A SIGLEC11 SERPINI2 NANOS1 TRIM37 CFAP43 CIB1 RP11-188C12.2 PRR14L
DNAH3 FGGY C16orf46 VWA3A RPL21P18 RPS7P14 MAFK TRAPPC12 C6 RRM2B NSUN5 KATNIP DNAAF10 RAB27A PRPF40A C14orf180 FHIP2B ZNF621 AC004953.1 ARL11 AFDN TBL3 TELO2 CYB561 TUBGCP5
CHD8 GPAA1P2 IFTAP TUBA4B CNTRL NOM1 GOLGA2P7 ABCA13 POLE EFL1P1 GCC2 DNAH6 CCDC88B FAM81B DOCK8 SENP3 OTUD3 NEMF PIM3 FYCO1 ERLEC1 RHPN1 PLCH2 TCIRG1 IFT56
HGH1 CLXN TPPP GON4L CEP192 PPIF C4orf33 PCYT2 RANBP2 PRRC2C CCDC81 NPHP1 CRACDL HDAC1 FLAD1 CCDC198 KLC2 TLCD2 NPM2 RP11-583F2.1 STAT6 MAK CTB-50L17.10 LBHD1 CROCC
MDN1 KDM5A CCDC124 BLTP1 AUNIP IKZF2 GNL2 ARF6 ARL5B NT5C3AP1 DMRTA1 IL19 IFT70A RP11-318G8.2 SFPQ ANKRD45 KANSL1 CCDC180 EDC3 ADSS2 GALNS PNISR SNRNP27 FRRS1 RPS6KA3
BRD7P2 BAIAP3 LGR4 DMTF1 PLEKHS1 CYP3A5 CDK5RAP2 AP3M2 SAXO6 STK33 FAM86DP BCL2L13 KEAP1 NOMO2 DYNLT5 SMARCE1 PRICKLE3 UTRN MEIOC ZMAT2 CRACR2A RP11-231N9.1 AK7 RPL13AP5 NUCKS1
CAT CIMIP5 TTYH1 TBL1X DVL3 CTNNB1 EFR3A HEXIM1 CTSS KIF27 RP11-10O17.1 VIPR2 CDHR3 SRRM2 BPHL RPS27AP1 PKIB RP11-58E21.1 TTLL5 RRAD VEZF1 TECRL CAST ADAMTSL3 FAM197Y9
